Organism: Mus musculus
Source: Gene Ontology annotations
Aspect: molecular function
Evidence codes: IBA biological aspect of ancestor; IEA electronic annotation; IMP mutant phenotype; ISO sequence orthology

Genes annotated directly (1):
- Gstz1: enables, IMP PMID:12052898; IEA; IBA; ISO; 1 more

GO term: maleylacetoacetate isomerase activity
Catalysis of the reaction: 4-maleylacetoacetate = 4-fumarylacetoacetate.
Identifier: GO:0016034
Parent terms: is a cis-trans isomerase activity
